Transcription factor: CREB3L3 (cAMP responsive element binding protein 3 like 3)
Species: Homo sapiens
Database: ChEA3, Enrichr query co-occurrence library
Content: the 300 genes that most often appear with the factor in gene lists submitted for enrichment analysis

Co-occurring genes (298):
TINAGL1, SOAT2, DLEC1, ADH7, APOB, CXCL10, HMGCS2, VSIG2, MT-TP, PTP4A3, APOA1, CYP21A2, FBF1, PCK1, POLR2D, ANGPTL4, FABP1, EGR1, ALDOB, DDC, C3, PSMA7, SLC2A2, FADS1, APOA4,
TTR, FGA, PCDHB16, FGG, REEP6, ABCC2, BHLHE40, SGK3, FMO4, HSD17B2, ALDH1A1, FGB, HOOK2, FBP1, CPNE1, GPD1, PDK4, AGXT, AADAC, LRG1, SLC27A2, CFI, SELENOP, CTDSP2, GDF15,
APOC2, SERPINF2, ACOX2, FANCA, CFB, PLIN2, FOS, CDKN1A, EPHX2, AURKB, GJB1, G0S2, CP, VTN, NDRG1, NR1H4, TXNIP, DGAT2, S100G, SGK1, COL18A1, APOA2, HPGD, MFSD2A, AMBP,
ANPEP, LBP, HNF4A, MLXIPL, VNN1, F10, MAT1A, G6PC1, TMT1B, GSTA3, COL1A1, PRKCSH, CXXC1, SLC38A3, DDIT4, CD36, CLU, CEBPA, GADD45B, IGFBP2, SERPING1, CACNA1A, OSGIN1, CFH, FMO5,
RGN, ATF3, ASS1, AQP1, PAH, JUNB, DPP4, MOCOS, PROC, NCOA3, NPPC, F2, KRT18, FETUB, IGF1, COLEC11, LCN2, PLA2G12B, LEAP2, DUSP12, FOXA3, DIDO1, F5, PAEP, APOC3,
TM4SF4, EPHX1, CGREF1, DDR2, ANG, CSTB, SERPINF1, CMBL, EFNA2, GPX3, A1CF, SBDS, HECA, MAP4K5, HSPB1, HAL, C2, MME, MAOB, RORC, PDZK1, SLCO2B1, KHSRP, C1QTNF1, SLC38A4,
DNPEP, TM6SF2, HPX, SERPIND1, SLPI, FABP2, LGALS3, TGM2, ABCC3, COL3A1, CYP2E1, SPARC, LAMB3, VIL1, TJP3, PLIN4, SERPINB8, GC, TGFBI, GJB2, CELSR1, CIDEC, APOE, AHSG, SERPINA6,
FZR1, ACOT12, LRIG1, CPA4, AKR1D1, SERPINE1, PCSK6, TM4SF5, GADD45G, GBP2, ASGR1, ID2, FN1, ZFP36, RSAD2, ITIH3, KRT8, HMOX1, PTGS2, SULF2, CHAC1, MRTFA, NR0B2, LGALS13, CYP1A1,
HKDC1, ABCB1, ABCG2, PIPOX, CDO1, PPP1R3C, ERRFI1, MGLL, BHMT, EPAS1, XDH, ITIH2, CEBPB, HSD17B13, MOGAT2, FTCD, DUSP6, DPAGT1, THBS1, TDO2, DHRS3, ALDH1L1, CEACAM1, SEC14L2, GRB7,
CD74, UPB1, KNG1, TFR2, HPN, RASD1, TMEM37, OASL, BCL3, CUBN, TSPAN8, PKLR, PPARA, CCN2, NR1I3, EFNA1, JUN, ASPG, MLF2, ACSL1, SLC39A5, HPD, PHLDA1, LGALSL, COL1A2,
MYC, MBL2, SOCS3, CYP27A1, ASGR2, CA4, SERPINC1, HSD11B1, HOOK1, RETSAT, EHHADH, IGFBP4, KHK, SLC4A4, FGL1, IGFBP1, CCL5, NUPR1, FST, ANKS4B, LGALS12, GPAT3, APOH, ABCG5, ABCG8,
CAT, NOSTRIN, AZGP1, PON1, PLPPR3, RGS16, ENPEP, UGT2A3, CTSH, ABAT, CD14, ITIH4, ENPP2, PRNP, ID1, FOSB, HOMER2, ICAM1, DPYSL2, AGMO, ACY3, IFITM3, DCN
